# EPB41L1

Organism: Homo sapiens
Source: Enrichr library huMAP
Set type: proteins that physically interact with the named protein or belong to its complex
Resource: http://proteincomplexes.org/

Genes (11):
MAPT, SNCB, NCALD, H2BC13, DPYSL3, VSNL1, SYN1, GNG2, RAB3A, CAMK2A, STX1B
